Organism: Rattus norvegicus
Source: Gene Ontology annotations
Aspect: molecular function
Evidence codes: IBA biological aspect of ancestor; IEA electronic annotation; IMP mutant phenotype; ISO sequence orthology; ISS sequence or structural similarity

Genes annotated directly (7):
- Akt1 (AKT serine/threonine kinase 1): enables, ISS; ISO
- Lrrc55 (leucine rich repeat containing 55): enables, IBA; ISO
- Lrg1 (leucine-rich alpha-2-glycoprotein 1): enables, IBA
- Lrrc38 (leucine rich repeat containing 38): enables, IBA; ISO
- Gnb1 (G protein subunit beta 1): enables, ISS
- Abcc9 (ATP binding cassette subfamily C member 9): enables, IMP (has input rubidium(1+); part of response to ATP) PMID:26621776
- Lrrc26 (leucine rich repeat containing 26): enables, IBA; IEA; ISO

Genes annotated directly: enables, ISO (5):
- Akap9 (A-kinase anchoring protein 9)
- Ank2 (ankyrin 2)
- Gnao1 (G protein subunit alpha o1)
- Lrrc52 (leucine rich repeat containing 52)
- Fhl1 (four and a half LIM domains 1)

GO term: potassium channel activator activity
Binds to and increases the activity of a potassium channel, resulting in its opening.
Identifier: GO:0099104
Parent terms: is a potassium channel regulator activity; is a channel activator activity
